# negative regulation of cell cycle process (GO:0010948)

Organism: Caenorhabditis elegans
Source: WormEnrichr library GO Biological Process 2018
Set type: genes annotated to a Gene Ontology biological process

Genes (10):
gei-17 lin-35 lon-1 met-2 msh-6 oma-1 oma-2 polh-1 smk-1 wee-1.3
